# NFIB (nuclear factor I B)

Organism: Homo sapiens
Source: ChEA3 tissue library, osteoblast
Content: genes co-expressed with the factor in samples of this tissue

Co-expressed genes (300):
ETAA1 FBXO3 SPAST ARHGAP28 MARCHF1 CFAP97 FBXO11 MYNN SNTB2 KIAA1586 CILK1 SLC38A2 DCLK1 UBXN7 OR2C3 YTHDC2 DESI2 ROR1 EBLN2 THBS2 LATS1 DOP1A RP11-777F6.3 NHSL2 ANKRD13C
RIMKLB SGMS2 SCAF8 EOGT ZNF33A ZNF641 PHLDB2 LARS1 MARCHF7 ARHGEF12 UBTD2 FHIP2A POLK PTP4A2 TRIM33 CR2 CDH11 LMBR1 ATP11C SOS2 PEX1 TRAPPC8 CGGBP1 ZDHHC17 AFAP1
SNX30 TRAPPC11 CPSF2 ZNF548 DAAM1 CLIC4 LPGAT1 CDKN1B S100PBP UBE4A FYTTD1 RPS6KB1 CAPN7 MIER1 ELK4 NF1 LANCL1 CPNE3 DGKH PGAP1 LPP EDIL3 ZNF655 CSPP1 GPR83
TJP1 ZNF197 BMPR1A ZNF800 XRN1 SCAF11 ZNF12 SAXO6 OTULIN ZNF441 ZNF624 MAP2K4 PRKAA1 PRKD3 ZHX1 BNIP2 ZNF354C DCAF17 PMS1 PDE5A MBNL1 ZNF436 ZFAND4 NIPBL GXYLT2
ATAD2B NHLRC2 PPP4R2 RAB3GAP1 ZBED5 AGTPBP1 ZC2HC1A SENP6 PTPRG THADA ATF2 BPTF RBM26 SETMAR PPP1R2 AP000866.1 FNBP1 SCYL2 ICE2 SLC35F4 EPS15 FBXL3 RP1-272E8.1 FHL1 NBPF1
ERAP1 GAB1 OFD1 HYCC2 RNF139 IFT80 FAABTP UBXN2B RALGAPA1 MYO1E APPL1 VPS54 TGFBR1 PEAK1 FRS2 HAPLN1 PRKCI SLC35A5 RNF19A BMS1P2 PLCL1 PAXBP1 ZMYM4 HCFC2 VCAN
RP11-745A24.1 MON2 ZFHX4 DPP8 CD180 ZYG11B IDE DCAF10 HECTD2 AFF3 RAB30 IFT88 JMY KCNIP4 ZNF614 ZBTB10 SLC66A3 PHF20L1 DDX6 VPS13A SMAD4 PDIK1L PDS5A STAM2 CCDC80
ZRANB1 AGL STRN MAN1A2 SMIM14 BCLAF3 RP11-64D22.1 FAR1 ARB2A ATP11B DPY19L4 SENP7 GPBP1 VPS36 ZC3H14 NCOA7 WDFY1 SERAC1 USP48 NR2E3 ELF2 ZBTB33 MPDZ LRRC49 USP45
CPEB2 USP34 ZNF776 NCOA2 TPP2 DNAJB14 FBXW11 MBOAT2 ANKRD18EP PLEKHG4 ULK2 CNOT2 CAND1 C4orf17 SGMS1 ZFP1 PPM1A SOS1 LGR4 FBXW2 LRRC1 RP11-536L3.4 BTF3L4 ATRX SPATA1
ADAM10 RP11-762H8.2 RABGAP1 RALGAPB SIKE1 ZBTB11 ZFYVE16 SOBP MARCKSL1P1 CRHR2 ZSCAN23 ZKSCAN8 IPO8 RBM12 PAPSS1 DCUN1D1 ABCD3 GNAQ METTL14 ARMC8 PDZD8 ZNF227 TMEM161B SNX14 SLC9A6
MED13 TUT4 IRAK4 TEX35 MYSM1 RP11-848P1.9 EML4 REPS1 ZNF287 ZNF17 FBN1 SETX FAM135A SIAH1 RP5-1042K10.12 HOOK3 RP11-113D6.10 XPNPEP1 NAA30 DENND6A TBC1D19 BCKDHB PPP2R5C ZFP90 ZNF615
CSNK1G3 SMC5 NCAM2 CCDC6 BTBD1 CTD-2010I16.1 PTGIS APPBP2 NHS SHPRH EPC2 FBXL17 SEPSECS ATF7IP CLPX SCCPDH SESTD1 RXFP4 TRIM13 KMT5B RANBP17 QKI ADD3 BTAF1 SGPL1
